PMC4495416-srep12003-s1.pdf-11-BRSK2 BRSK2
Homo sapiens, Enrichr library Rummagene kinases

Study: PMC4495416
Set type: gene sets mined from supplementary tables of open-access papers
Resource: https://rummagene.com/

Genes (27):
FOXC2, CHST6, CTAGE15, BLNK, SLC29A4, SYNGR3, P4HA2, MYO1E, CHST5, CTAGE1, CEMIP, CFAP69, CSTA, DENND6B, RSPO2, MME, CTAGE6, KRT17, TMEM45A, CTAGE8, MIA2, FAM78B, CTAGE4, PDK3, ACHE,
SYTL3, CTAGE9
